Organism: Bos taurus
Source: Gene Ontology annotations
Aspect: biological process
Evidence codes: IEA electronic annotation; ISS sequence or structural similarity

Genes annotated directly (2):
- SLC15A4 (solute carrier family 15 member 4): involved in, ISS; IEA
- TASL (TLR adaptor interacting with endolysosomal SLC15A4): involved in, IEA; ISS

GO term: positive regulation of toll-like receptor 8 signaling pathway
Any process that activates or increases the frequency, rate, or extent of toll-like receptor 8 signaling pathway.
Identifier: GO:0034161
Synonyms: positive regulation of TLR8 signaling pathway; positive regulation of toll-like receptor 8 signalling pathway
Parent terms: is a regulation of toll-like receptor 8 signaling pathway; is a positive regulation of pattern recognition receptor signaling pathway; is a positive regulation of intracellular signal transduction
Regulates: positively regulates toll-like receptor 8 signaling pathway
